Gene set: regulation of bone development
Species: Homo sapiens
Database: Harmonizome dataset GO Biological Process Annotations
Description: Any process that modulates the frequency, rate or extent of bone development. (Gene Ontology, GO_1903010)
Link: http://amigo.geneontology.org/amigo/term/GO:1903010
Set type: biological process
Association: gene-biological process associations from curated gene annotations
Measurement: association by literature curation

Genes (11):
POR, ASXL2, GREM1, ATP6AP1, SIGLEC15, CARM1, TYROBP, GPR68, LILRB1, TNFSF11, LTF
